Gene set: LS411N
Species: Homo sapiens
Database: Harmonizome dataset DepMap CRISPR Gene Dependency
Description: Colon Adenocarcinoma cell line (Cancer Dependency Map)
Link: https://depmap.org/portal/cell_line/ACH-000985
Set type: cell line
Association: gene-cell line associations by sensitivity of cell line to gene knockdown
Measurement: relative cell proliferation

Genes (1274):
NPSR1 AKR1E2 RWDD2A SPATA4 NEK3 CLGN GPER1 ZNF90 KRTAP25-1 GRK4 SPESP1 EMCN FOXP2 NAALAD2 MAPKAPK3 DEFB125 FAM216A CLEC6A IL10RA ARL13A BKGD MPHOSPH9 SCG3 STXBP4 RNASE9
ZCCHC13 DCPH1 C4orf33 CRISP2 KLF15 ZBED8L PNP SCGB1A1 PRIMPOL MRAP2 IGSF23 DNAJB14 DNAJB9 ELOVL7 CD47 LIPA IFT25 RXFP2 MRGPRG TMEM45A POM121L12 TRAFD1 IFI27L2 TMEM67 REG4
TVP23A STAMBPL1 POLR3G BFSP2 SLC17A8 TMEM192 LBP MYH1 AKR1B10 CCDC82 PPID TEX264 SLC38A11 SPATA46 ULK4 IMPA1 ZNF35 MARCO TRAPPC3L CTXN3 ODAPH COLGALT2 ZG16B TMPRSS11B CRISP1
FAM177A1 PMCH FAM177B ZNF157 ZNF546 ACRBP GIN1 SSBP2 CYP8B1 MYOT RHAG APOL2 AMBN ACYP2 SH3BGRL2 CLTRN SPMIP10 CPO ZNF93 CHD1L CCNYL1 TSPAN3 ACVR2A SPTSSB CHPT1
ZNF180 OTUD4 TEX38 LEPROTL1 METTL22 UGT1A7 SMAD6 FGF9 PROK2 LAMA3 TMEM217 NXF3 DHRS7 IFNA6 HMG20A CALD1 TEX15 CD58 COL11A2 OAZ3 ZNF225 CXCR5 PRG2 GJA10 ACOT9
SGK3 OCM2 UCN3 NEU3 LAMB4 PAX4 SPRR4 ARHGEF38 PIANP ZNF155 MEI4 FKBP3 ZNF318 MAB21L3 REG1A TMPRSS11E UPP2 ZBTB33 AKR1C4 ZNF454 ZFP30 SLC26A6 ACSM1 SLC25A44 DRC9
RESF1 G3BP2 NRG3 ZNF33B ZSCAN21 MEFV SLC41A2 PPIL3 CERS5 C11orf58 MGAT4A ATP2B2 MYZAP LY6E PGLYRP3 FXYD5 LRRFIP2 TCAF1 ARMCX4 IL36RN OPRK1 PJA2 MAPK8 SMAD4 ADRA2C
GRM8 STXBP6 CNTN6 PPP3R1 PIGF EDDM3A MAGEB5 CLEC4F GJC3 DMWD C12orf75 CCNG2 TLR1 IL18R1 LRRC66 CMTM5 ATXN3L OTUD3 PNMA8B LTA4H OPRM1 RASL12 OAT RNF24 TIMD4
FBF1 FAM163A NPAS2 AFMID C1orf185 ACTG2 MELK MAN2A2 AK9 TMEM233 SMOX ZNF793 CCDC167 PRND CFAP65 BEX5 NLRP10 KRTAP24-1 FAM184A ZNF880 ZNF83 TDP1 ATP1A2 LEP RSPRY1
WDSUB1 PLP2 TCEAL1 FSIP2 F2RL2 ECM2 SAT2 FOXJ3 CPA3 NEK5 FGF5 NDEL1 CCDC172 GARIN1A MCC SANBR IL1B OPRPN ITM2A AMMECR1L ZKSCAN5 SRGN CHMP2B MUL1 PRKD1
GGA3 FCN2 FAM184B LDHC PTN CYSTM1 PRMT2IP FCRL1 TECRL SMAP2 ARPIN CACHD1 CNGA3 ZNF780A SSX3 SLC39A3 OSGEPL1 GGH LRIG2 FDXACB1 GIPC2 CCDC68 TSBP1 EDDM3B C8orf82
USP51 REDIC1 MIF4GD AKT1S1 CHAC2 KAT6B DHRS2 NTNG1 SLC18B1 SPRYD3 TAS2R42 PNMA8A ADCY4 SCGB1D2 CTDSPL DIABLO LUZP2 IFNL1 SERPINI2 CYP4V2 KLF12 PSTPIP2 DLX2 ACTA2 IFT38
POPDC1 ZCCHC24 PNMA3 HYLS1 MAOB RNF34 KLC4 CHRM1 AP3M1 PPP1R36 RAD50 LRCH1 ZNF556 ZNF823 ZNF664 CPA4 USP12 CCDC127 CDKN1A RPRD1A MUC22 OAS2 TMEM236 FOXA3 ZNF527
LRRC20 ST6GALNAC3 CST1 SAXO1 ANAPC16 ACSM3 HAGHL KBTBD2 RBM44 CPLX3 RASGEF1A FHDC1 PLEKHG4 KLK13 GDF9 SESN3 GLUL VSIG10 PCBD1 GAB4 CLPSL2 DDX39A NR1I3 ALDOB CCDC63
MCU ELAVL3 ZMYM5 IL1RN LRIT2 C20orf173 CORO2A GLTP CD22 SAMD5 TLR8 TEX12 ATP6V1G2 HHATL BLID A1CF DNAH12 HENMT1 CD200R1L NUDT3 STK3 ZBTB6 MTX2 CCL24 NTRK1
LAMP1 AP4E1 ABRAXAS2 ITLN1 SP7 ST3GAL6 RNFT1 ATP1B1 IFIT1B FBXL16 SH2D1B TCEAL3 NOTCH4 ZNF302 MAP4 MCUB PRSS55 PRSS22 NAP1L3 CREB3L3 PRKG1 ZNF850 HS3ST1 RRAGD ABLIM3
RXRG PDK4 TMEM154 PARP11 PGAP4 UTS2B WRN PTPRO COL21A1 MAPK13 POMT2 SLC12A9 CREB5 GPRASP1 BCKDHB QSOX1 PLPP4 MANSC1 ZNF737 PCDH15 APLN DEFB127 NEFM GPHA2 ENTHD1
MINPP1 KCNMB3 CTNNAL1 LAT BCAP29 SPRYD7 HIGD1C ARHGAP25 ERBIN PPP3CB IFT81 TMEM87B DEFA6 ADCY5 ANTXR1 GPM6B NAPB C14orf119 OTOF KLRG2 SV2A DDO PLD6 CIPC CTPS2
ZNF891 CLSTN3 TMEM92 SLC24A3 TEX46 VWA7 PCDHB14 PRCD SHISA4 FABP12 DUSP21 SLC24A1 DNASE1L3 SLC22A4 CLEC9A TLCD3A GUCA1C AP1S2 PCDHA12 PTK2B CRLF1 SLC39A2 SLC25A46 MFN1 PPP1R42
MALL SNAI3 KLHDC8B FHL2 NEK7 RGL3 GABRB2 PCYOX1L MYO1G P4HA2 SLC39A12 XIRP2 DTX4 PIGK MUCL3 SNX14 KYNU GAB2 LRRC36 UMOD KATNBL1 UBE2L6 ACHE SLC43A3 FCRL4
ARL5A MBOAT1 BRWD1 ZNF41 GPR19 AADAC RAG1 ENOX2 TRIM21 CYTL1 CSF2 PALD1 MNDA SYNRG PUS7L MTSS2 LTB4R2 DTD2 ITIH4 HSPB7 CAMKK1 SERINC1 BEX4 USP53 DNAJB8
CFAP96 HNF1A TAF9B KRT3 PLEKHO2 CLCN3 UBD AK8 ACOT13 C9orf43 ERV3-1 HS3ST5 SLC17A2 DIS3L ITGAM LEFTY2 FCHSD1 NCKAP5 GPD2 CRABP1 CD1C FOXP4 VAMP1 CIMAP3 TNFRSF6B
CPSF7 LEKR1 KLHDC1 GDF5 EIF2AK2 ADAM30 AREG GMPR2 NCF2 CPA1 LTB4R CTSG KANK2 ANTXR2 ALDH1L2 MTX3 EPHA3 TAC1 CACNG5 ZNF655 SLC34A3 ADGRG6 TRAM1 METTL9 SND1
CISD3 IGLL1 MEDAG DSTN M1AP ARMCX1 MGAT4D BHLHA15 ACKR2 CALML4 HOPX ZNF213 RTP4 PHF8 KRTAP19-4 GPCPD1 SNX25 ZNF57 TOB1 EMC9 DRC12 CDYL2 PTGES2 SYTL1 KHDRBS2
RNASE12 TDRD1 NYNRIN PKIG B4GALNT3 RPTN MCHR2 NTN4 AMER1 BBS9 EVPLL SFTPA1 SLC9B2 CTSH CYP3A43 FAM47A AGXT2 TWF2 NIPAL3 IGIP LRRC14 ZNF227 SRA1 HACD2 DHRS13
POTEC KIAA1210 RD3L AP4B1 DNALI1 NME9 GOLPH3 SLC9A2 SCAND1 SULT2B1 SLIT3 SOHLH2 HLA-DOB AADACL2 TRIP6 MAP1A CD93 MEF2A DYTN RCHY1 PGLYRP4 MARCKSL1 ENTPD3 C1GALT1 IL13
KRT74 UAP1L1 ZNF428 CDHR5 MDH1 GABARAP ZNF544 TMOD3 TMEM89 CD34 C12orf60 POU3F4 ATG13 POTED TCIM ZDHHC20 FAM229B GLRX LRRC59 TRIQK MAP4K3 TECPR1 TREML4 MEGF9 WFDC3
ZPLD1 LRFN3 ATP5MK CCR3 BBS4 CR2 FUZ PEAR1 GORASP2 PTPRN GLMP ANKRD7 PPDPFL GBP3 LYVE1 TNFRSF19 BCL2L13 CTNNB1 KRTAP26-1 ZNF501 TMEM167B GPR108 NEK2 DNM1 CCBE1
ATP10D HPS4 GYPC DYNLT3 EVI5L KCTD9 MYBPHL AOX1 CEND1 FBN2 SAMD9L GNB5 KCNJ1 ZC3H6 ECHDC3 INKA2 LDB2 CAPS2 PCDHGA11 PPP3CA TSPAN19 CNFN SELE REG3G TET1
GNG13 SIRPB2 RSRC1 MAGED2 CBARP GAL3ST4 CFAP92 MKI67 REPS2 IMPG1 FBXO39 NPHP1 LMOD2 ZFP14 BEND6 TJAP1 C10orf88 NCR3 ARNT DPP8 ADGRG2 RAI1 KCND1 SIRT1 SKIC2
BRPF3 BCL7A PWWP3B TET3 NOTCH2 SYP SPIN4 HRC HIP1R NANOS3 CYP39A1 ANGPTL3 CBR4 NALF2 PCDHGA9 GPR65 MAG PRDM2 REEP5 EHD3 ACSBG2 LRRC73 TBC1D9 LAMTOR5 SCN2B
DCN AHCYL2 PUS7 RPUSD1 VWA3A IFT52 MTPN EDNRA CDCP2 ACMSD ECHDC2 TTC16 HACD3 IHH CHSY1 HEMGN GAL ZBTB39 RETN THNSL2 LHX5 GPR160 PEF1 PLEKHG6 HSD17B2
LIM2 DPEP2 TMEM40 GDPGP1 ABITRAM SNCA ZDHHC23 INSL5 UGT2A3 NRL RAB13 KRTAP1-4 APOBEC4 SPACDR ZNF226 ANXA7 MAGEA1 TCAIM KRTAP12-4 GP1BA ZNF486 LRRC39 COL6A3 PUSL1 CLDN16
CCDC13 SLC49A3 C3AR1 TEP1 FCRL6 GGCX HCFC1R1 ERCC6 NPY2R EVC2 CXorf65 EIF4EBP3 CAMK1 KIF25 HNRNPUL2 IL12A ZNF382 ZGPAT IQCF5 VSIG8 TCEAL8 GCSAML DHRS9 YWHAB SYAP1
ACKR1 FBXW5 ACVR1 LGALS1 PNPLA8 CCDC61 BIK TNF TMEM201 COL4A4 COMMD9 PCDHA6 CCDC106 AVPR2 PIGL IL18 VWC2L GPC3 ZNF730 ZNF507 CD163 HDIP1 ROR2 TCF7L2 HBQ1
UCN2 COLEC12 TRMT1 FAS BEX1 LRRN2 AP3B1 PLA1A PLEKHF1 GLRA1 C1RL MSH6 ZNF253 BPIFB6 FGF17 TMCO4 AP5B1 SULT6B1 UBXN10 ZBBX ASPA UBOX5 RWDD1 IZUMO1 NICN1
SYNCRIP PTMS ETNK2 DCLRE1C TRAP1 ST3GAL1 ZNF30 GID4 ZNF140 CCDC190 PTK7 AIRE WDR54 TMEM31 FNDC3A RTCA ARHGAP22 SLC7A1 BAAT CAPG LMAN2 SERPINA1 ITIH1 ARRDC2 HECW1
ASB5 LARP1B IL25 XPNPEP2 ZDHHC16 PCDHA1 SIVA1 LHX2 PSRC1 RHO ABCB11 NPPB PADI1 CHST9 CFAP161 GDA CCNI USH1G COL10A1 ABTB3 SUMO1 SYT4 NRBF2 CTDSPL2 GSTM3
RRM2B EGR2 KIF19 PLP1 EFCAB11 BTLA SPTLC3 ADGRB3 SPRED1 CUZD1 THADA AKR1B15 COIL FOXP3 CA5A KRTAP20-1 FIGN CCDC180 APOD NDST3 TOMM40L RAMP3 BMP5 PLA2G12A PTPN12
DRICH1 STARD6 DBT BOLA3 IFT122 PKIB IFIT5 C6orf163 TMEM79 GPNMB NCMAP AWAT1 IQCH ZCCHC17 PARP4 ANKS1B CXCL10 AKR1A1 ZKSCAN3 GATA6 CD180 MYL9 SPAG6 PCDHA10 LYSMD4
CRNN TAF15 IL1R1 CEBPE SLC18A1 ELMOD2 ANKRD6 ADPGK CBLN3 MAGEA4 LTAP1 ATF7IP2 NDUFA12 GCHFR LCAT CEP20 MKS1 SLC3A1 CDKL4 ZNF285 LAMP2 TMEM270 SLC17A7 RDH13 TMEM145
COL6A1 KDM4C RHOT2 MAGEB16 PRSS50 PTPN5 TMEM95 PRRC1 CCL2 IER2 OSCAR EAF2 FCRL2 ZNF585B RASSF2 CLCN1 GSDMB CEACAM19 DHX29 LY6D SPOCK1 PIGH WLS PIGC TREM1
ADAMTS14 C1QL2 CAPSL TMEM120B HCN2 CRIPT NAT9 HEPH PCP4 ATP4A GJA8 ARMC3 CUL7 ARMC10 GNAT3 DENND2C HOXD10 TAPBPL PILRB HAPLN1 ZNF239 OLIG3 MPDZ TRPC4 SMIM1
CCDC42 OSTF1 CDC42SE2 CD2 CAMK2A AMBP PIP4P2 SESTD1 SECISBP2 MGAT5B COX6A2 NR2F6 NPPA LRRC23 MBLAC1 TMEM229B SAMD3 CHST11 C2orf66 ADPRHL1 MTMR14 IL1RAPL1 RNF213 HDHD2 TEX9
OSBPL2 CDHR3 MAGEB17 FUNDC1 SVIP ETAA1 GNB2 NTPCR TAB1 RETSAT RBIS ARL8A CS DLK2 MAL CERS4 GLYATL2 PITPNC1 DNAJB4 ASNS GAL3ST3 ETV3L IREB2 TMEM177 ANK3
TNMD TMEM253 LINGO1 GUCY2C GAS2L1 RTN3 ZNF451 SYNGAP1 LLGL2 EHBP1 CTSC FAM124B PDIA5 PRICKLE1 TMEM210 MAPK8IP3 PCTP EIF2AK4 YJEFN3 ZNF660 GFRAL ZNF37A NEU1 LALBA RGMA
CPN2 ARHGEF28 RAB8B CFAP52 TSSK3 PVALB S100A4 CEACAM8 LNX1 PIN1 LPIN3 PPP1R13B LZIC RTL5 CD163L1 AGR2 IFI6 DNAH6 HTR1E ZP3 CSAG1 CFAP141 L3MBTL4 BSN KDM3A
ZNF248 CYB561D1 ATG12 NFAM1 DUSP12 CYTH3 RAB34 CAV3 PLSCR2 NINJ2 NCDN CDKN2C ANKRA2 DYRK4 LATS1 APOC4 PDZD11 ZNF287 PRG3 SGMS1 FABP4 METTL5 PEAK1 VAMP5 TRMT9B
CLINT1 NDST4 ZNF280C NFKBIL1 ZNF441 CATSPERB FPR1 NEU4 LIPF ZMYM3 GC USP27X CXCL1 PDCD1LG2 DENND4A PXN CAPN14 DUXA PPP1R3F ELAVL2 YIPF3 TSPAN31 ANKRD62 REC8 NCK2
NUFIP2 DNER KHK GIPC1 SYNDIG1 RPH3AL MAPK8IP1 ATE1 XAGE3 ZNF205 SORCS2 INPP4A GALP ALX3 VTCN1 DBI ZNF594 TMEM230 LIPN FAM135A HOXA6 ALOX12B PTCHD1 HPRT1 ELK1
ZNF789 NDRG4 CPEB1 PTP4A1 PEX5 CCDC160 ARFIP1 MIMS1 TRIM41 DYNLT2B ARHGAP10 BTBD16 VCF2 PITPNM2 LRRC43 ZNF581 VPS37C ERICH5 TENT5A SLC2A4 SLC7A7 MAP2 FBXO42 COL4A5
